Disease: Liddle syndrome
Species: Homo sapiens
Database: Alliance of Genome Resources disease annotations
Description: A renal tubular transport disease that is characterized by hypertension and hypokalemia caused by dysregulation of epithelial sodium channels causing over expression of the channel.
Identifier: DOID:0050477
Synonyms: Liddle's syndrome; LIDLS; pseudoaldosteronism
Parent terms: is a syndrome; is a renal tubular transport disease
Evidence codes: IAGP association of genotype and phenotype; IEA electronic annotation

Associated genes (9):
- HECW1 (HECT, C2 and WW domain containing E3 ubiquitin protein ligase 1): implicated via orthology, IEA based on RSP5 (Sce)
- HECW2 (HECT, C2 and WW domain containing E3 ubiquitin protein ligase 2): implicated via orthology, IEA based on RSP5 (Sce)
- NEDD4 (NEDD4 E3 ubiquitin protein ligase): implicated via orthology, IEA based on RSP5 (Sce)
- NEDD4L (NEDD4 like E3 ubiquitin protein ligase): implicated via orthology, IEA based on RSP5 (Sce)
- SCNN1A (sodium channel epithelial 1 subunit alpha): implicated, IAGP
- SCNN1B (sodium channel epithelial 1 subunit beta): implicated via orthology, IEA based on Scnn1b (Mmu) | implicated, IAGP
- SCNN1G (sodium channel epithelial 1 subunit gamma): implicated, IAGP PMID:7550319; IAGP
- WWP1 (WW domain containing E3 ubiquitin protein ligase 1): implicated via orthology, IEA based on RSP5 (Sce)
- WWP2 (WW domain containing E3 ubiquitin protein ligase 2): implicated via orthology, IEA based on RSP5 (Sce)
